Organism: Homo sapiens
Source: Probes & Drugs

Targets (11):
- ALB (albumin): biochemical pActivity 5.26
- ALDH1A1 (aldehyde dehydrogenase 1 family member A1): biochemical pActivity 4.4
- AMPC: biochemical pActivity 5.45
- CYP2C9 (cytochrome P450 family 2 subfamily C member 9): biochemical pActivity 4.7
- FBXO3 (F-box protein 3): biochemical pActivity 4.75
- HSD17B10 (hydroxysteroid 17-beta dehydrogenase 10): biochemical pActivity 4.4
- KDM4E (lysine demethylase 4E): biochemical pActivity 4.6
- NR1I2 (nuclear receptor subfamily 1 group I member 2): agonist
- PCSK7 (proprotein convertase subtilisin/kexin type 7): biochemical pActivity 4.61
- VKORC1 (vitamin K epoxide reductase complex subunit 1): inhibitor; biochemical pActivity 5.58; cellular pActivity 8.06; drug target
- VKORC1L1 (vitamin K epoxide reductase complex subunit 1L1): biochemical pActivity 4.28

Compound: WARFARIN
